normal mutation rate
Schizosaccharomyces pombe, PomBase single-locus phenotype annotations

A cell phenotype observed in the vegetative growth phase of the life cycle in which mutations occur at a normal (i.e. indistinguishable from wild type) frequency.

Identifier: FYPO:0005032
Synonyms: normal mutation rate during vegetative growth
Parent terms: is a normal phenotype; is a vegetative cell phenotype

Genes whose perturbation gives this phenotype (4):
- cdc20 (DNA polymerase epsilon catalytic subunit Cdc20): cdc20-M630F (amino_acid_mutation, Not assayed or wild type, Other) PMID:22144917
- cdc6 (DNA-directed DNA polymerase delta Cdc6): cdc6-P311R (amino_acid_mutation, Not assayed or wild type, Other) PMID:34228709
- fan1 (fanconi-associated nuclease 1): fan1delta (deletion, reporter gene assay) PMID:24192486
- pcn1 (DNA polymerase delta processivity factor): pcn1-K164R (amino_acid_mutation, Not assayed or wild type, reporter gene assay) PMID:20452294
